MP:0002777 absent ovarian follicles
Mus musculus, Enrichr library MGI Mammalian Phenotype 2017

Set type: genes associated with a phenotype

Genes (33):
- Terb1 (telomere repeat binding bouquet formation protein 1)
- Kiss1r (KISS1 receptor)
- Pcsk6 (proprotein convertase subtilisin/kexin type 6)
- Pcyt1b (phosphate cytidylyltransferase 1, choline, beta isoform)
- Rad21l (RAD21-like (S. pombe))
- Kiss1 (KiSS-1 metastasis-suppressor)
- Sycp1 (synaptonemal complex protein 1)
- Nbn (nibrin)
- Msh5 (mutS homolog 5)
- Cdk2 (cyclin dependent kinase 2)
- Cyp19a1 (cytochrome P450, family 19, subfamily a, polypeptide 1)
- Ewsr1 (Ewing sarcoma breakpoint region 1)
- Sun1 (Sad1 and UNC84 domain containing 1)
- Lhb (luteinizing hormone beta)
- Trip13 (thyroid hormone receptor interactor 13)
- Fanca (Fanconi anemia, complementation group A)
- CCDC169-SOHLH2
- DAZ2
- Psmc3ip (proteasome (prosome, macropain) 26S subunit, ATPase 3, interacting protein)
- Cdkn1c (cyclin dependent kinase inhibitor 1C)
- Kit (Kit proto-oncogene receptor tyrosine kinase)
- Fancc (Fanconi anemia, complementation group C)
- Brca2 (breast cancer 2, early onset)
- Tial1 (Tia1 cytotoxic granule-associated RNA binding protein-like 1)
- Prop1 (paired like homeodomain factor 1)
- Kitl (kit ligand)
- Fshr (follicle stimulating hormone receptor)
- Prdm9 (PR domain containing 9)
- Dmc1 (DNA meiotic recombinase 1)
- Figla (folliculogenesis specific basic helix-loop-helix)
- Rec8 (REC8 meiotic recombination protein)
- Mad2l2 (MAD2 mitotic arrest deficient-like 2)
- Mcph1 (microcephaly, primary autosomal recessive 1)
